# PMC7825356-8844261.f3.docx-51-HES2 HES2

Organism: Homo sapiens
Source: Enrichr library Rummagene transcription factors
Set type: gene sets mined from supplementary tables of open-access papers
Resource: https://rummagene.com/

Genes (52):
AGTRAP, ANGPTL7, CA6, CAMTA1, CASZ1, CENPS, CENPS-CORT, CLSTN1, CORT, CTNNBIP1, DFFA, DISP3, ENO1, ERRFI1, ESPN, EXOSC10, FBXO2, FBXO44, FBXO6, GPR157, H6PD, KIF1B, KLHL21, LZIC, MAD2L2,
MASP2, MTHFR, MTOR, NMNAT1, NOL9, PARK7, PER3, PEX14, PGD, PHF13, PIK3CD, PLEKHG5, RERE, SLC2A5, SLC2A7, SLC45A1, SPSB1, TARDBP, TAS1R1, TMEM201, TNFRSF25, TNFRSF9, UBE4B, UBIAD1, UTS2,
VAMP3, ZBTB48

Study: PMC7825356
